PMC7682536 F1
Homo sapiens, Enrichr library PFOCR Pathways 2023

Study: PMC7682536
Set type: genes read from a pathway figure of a published paper
Resource: https://pfocr.wikipathways.org/

Genes (16):
- BRAF (B-Raf proto-oncogene, serine/threonine kinase)
- CBL (Cbl proto-oncogene)
- CS (citrate synthase)
- GRB2 (growth factor receptor bound protein 2)
- HRAS (HRas proto-oncogene, GTPase)
- KRAS (KRas proto-oncogene, GTPase)
- LZTR1 (leucine zipper like post translational regulator 1)
- MRAS (muscle RAS oncogene homolog)
- NF1 (neurofibromin 1)
- NRAS (NRAS proto-oncogene, GTPase)
- PPP1CB (protein phosphatase 1 catalytic subunit beta)
- PTPN11 (protein tyrosine phosphatase non-receptor type 11)
- RAF1 (Raf-1 proto-oncogene, serine/threonine kinase)
- RIT1 (Ras like without CAAX 1)
- RRAS (RAS related)
- SPRED1 (sprouty related EVH1 domain containing 1)
